Organism: Mus musculus
Source: CellMarker 2.0
Tissue: Corpus callosum
Condition: normal

Marker genes (1):
- Tmem119 (transmembrane protein 119): experiment (PMID 31182869)

Cell type: Microglial cell, Corpus callosum
Cell Ontology: CL:0000129
Papers: Central nervous system regeneration is driven by microglia necroptosis and repopulation. Nature neuroscience 2019 (PMID 31182869)
